Organism: Homo sapiens
Source: ChEA3 tissue library, circulatory
Content: genes co-expressed with the factor in samples of this tissue

Co-expressed genes (300):
FGF13, SHPRH, DDHD1, BMS1P1, CLN5, RPAP2, CFAP69, NXNL2, CCDC122, ATP10B, NOPCHAP1, POU5F2, TRAPPC3L, ZNF280D, SPATA6L, TIGD1, TPH2, ZNF480, CCDC125, BLOC1S6, IGFL4, MTRFR, TMC2, STK33, ZSCAN30,
LHFPL5, ANKLE1, ZNF154, UBN2, CAPS2, GALR1, CYP46A1, TMEM45A, PRDM5, ZNF529, PCDHA4, CCDC171, EPPIN, ZNF670-ZNF695, UNC80, AKR1B15, MKLN1, NEDD4, ZNF445, FAM241A, ZDHHC15, MBD5, KANSL1L, PUS7L, ZNF233,
RP11-9J18.1, ASB4, ACSM2A, EFHC1, EYS, SMAD2, ERVW-1, ZNF471, ADH4, AL023806.1, INTU, VNN3P, TEX9, OLA1P3, NUDT16L2P, UTS2B, CTD-2554C21.2, MAGI2, C4BPB, ODF2L, CYB5R4, AGO3, CCDC30, ZC3H11D, STK3,
SERPINA10, PHC3, DYNAP, CARINH, KCNV1, FAM47E, SZT2, MIPOL1, POLR1HASP, PGBD2, KPNA5, AP3B2, ZNF37BP, CDKL5, LINC02898, SCART1, AP002962.1, HTN1, KLF8, RP11-646I6.3, WDPCP, ZBTB37, RP11-504P24.3, DELEC1, FTO,
GOLGA2P5, ZNF562, RP11-749H20.3, ORC4, HELB, EFCAB6, CTD-2311M21.2, ZNF347, DPY19L2P2, TEX35, TAC4, ABO, ZNF546, RP11-124L9.2, ADAM32, B4GALNT2, AC024560.3, RP11-455G16.1, GRIA1, EFCAB13, ARID1B, N4BP2L2, OPHN1, PPM1A, FRK,
PFN1P2, ATP9B, LASP1NB, USF3, TTC34, SHISA9, ZNF44, ZNF708, CCDC144A, CCDC148, SYT15, GPR155, GADL1, RP11-453N18.1, KLRD1, NUFIP2, ZEB2, PARP15, CYSLTR1, KIAA1328, ZNF506, LECT2, XRCC2, CCDC169, SPATA6,
APOL4, RP11-308D16.2, KIAA2012, AC008072.1, MUC20, INO80D, REV3L, GLB1L3, CHP2, KMT2C, RDH16, TAS2R64P, KIAA0825, POTEC, RP11-484L7.2, ASPA, BAZ2B, CYB5R5, FAR2P2, SHC4, SLC35A3, SFT2D2, ZNF814, RP11-153M7.3, ZBTB44,
ZBTB20, ZNF441, USP45, ATAD2B, GPATCH2L, PTAR1, MYSM1, ANKRD20A19P, CCDC144BP, TBL1XR1, RP11-33B1.1, LRRTM2, RP11-226E21.4, HLA-L, RGMA, RP11-1023L17.1, MORC4, CFLAR, ZNF264, RASEF, SSBP2, SPEF2, LPP, PDE6A, L2HGDH,
ZNF91, SMG1, LCLAT1, FAM228B, LNPEP, ACSBG1, ZDHHC17, FSIP2, RCOR3, ZNF431, RP11-124L9.1, CFL1P1, CYP4F11, KCNJ13, ABCC9, NPAP1, MTO1, SULT1C5P, BCLAF3, POU2F1, SREK1, OR11A1, ZNF439, SNX13, PURA,
DGKH, NHLRC2, TMEM212, TMEM229B, TBC1D8B, TAS2R30, CD180, ANKRD36BP2, AC073333.1, ZNF680, CLOCK, GK5, DIP2C-AS1, SOX5, SPTLC3, INTS6, BRWD1, CHD9, B3GAT1, ZNF780A, ARID2, PTEN, MON2, ZNF440, TAOK1,
STARD9, GOLGA2P11, SPDYE5, NF1, PTGR2, MLYCD, ZNF283, ZNF780B, ZFP14, HAPSTR1, ZNF621, FCRL5, SRD5A1, NFX1, WTIP, KCNB1, KRABD5, HECTD2, ZNF224, SCAF11, MGAT4C, RGSL1, MYO9A, TMEM182, DICER1,
AC092881.1, CC2D2B, TSHZ2, GLIPR1L2, WHAMMP2, RP11-203I2.2, APOL6, ZNF638, RP11-358D17.1, ASH1L, ATXN7, PCNX4, CPLANE1, ASTN2, HIPK3, FNTA, RP11-386I23.1, PPP5D1P, EFCAB5, DMTF1, SLMAP, RP5-1021I20.4, KYNU, FER, TET1

Transcription factor: ZNF37A (zinc finger protein 37A)
